Organism: Caenorhabditis elegans
Source: WormEnrichr library GO Biological Process GeneRIF
Set type: genes linked to the term through PubMed papers that mention both

Genes (17):
air-2, ani-1, cdc-25.1, cyk-4, ife-1, mbk-2, mel-26, nmy-2, nud-1, ostd-1, par-4, plk-1, sas-5, sep-1, spd-1, tlk-1, zen-4

Gene set: mitotic cytokinesis (GO:0000281)
